GABPA (mouse)
Mus musculus, Enrichr library TRANSFAC and JASPAR PWMs

Set type: genes with a predicted binding motif of a transcription factor near the promoter
Resource: http://jaspar.genereg.net/html/DOWNLOAD/

Genes (12):
4930526I15Rik, Atp6v0a2, Ccl28, Eeig1, Proser2, Prss35, Rn4.5s, Snord116, Snord116l1, Snord116l2, Mucl2, Vamp7
